Organism: Homo sapiens
Source: Enrichr library ChEA 2022
Set type: target genes near binding peaks of a transcription factor in ChIP experiments
Resource: https://maayanlab.cloud/chea3/

Genes (33):
CDH13, WNT3, ARHGEF15, CNOT3, TCF3, TNK1, SLC39A11, CMTM4, FLCN, P2RY11, CEACAM21, VEZF1, CHD3, PPP4R1, ZMYND15, KDM6B, TOX3, TBX21, PSMD7, ARRDC2, NOG, LYZL6, MEGF8, RALBP1, TRIM16,
RAB27B, HAS3, DHRS7B, EPS15L1, SHBG, HES7, FOXF1, CCL2

Gene set: STAT6 21828071 ChIP-Seq BEAS2B Human
Study: PMID:21828071
